# HISTAMINE

Organism: Homo sapiens
Source: Harmonizome dataset DGIdb Drug Targets 2026
Set type: drug
Association: protein-drug associations by data aggregation and curation
Measurement: association by data aggregation

A 1H-imidazol-4-yl group substituted at position C-4 by a 2-aminoethyl group. (Chemical Entities of Biological Interest Ontology, CHEBI_18295)

Genes (11):
LMNA, CA5A, SLC29A4, HRH4, CA7, HRH2, CA1, HRH3, HRH1, USP1, EHMT2

Link: https://dgidb.org/results?searchType=drug&searchTerms=HISTAMINE
